Transcription factor: Myod1 (myogenic differentiation 1) (part 3 of 7)
Species: Mus musculus
Database: UniBind robust binding sites
Method: ChIP-seq peaks with a well-placed motif match, within 1000 bases of a transcription start site; from most of the collection's experiments

Genes with a site, most supported first, continued:
Gm49302, Haus4, Cdh24, Gm17606, Slc22a17, Rnf31, Psme2, Kpna3, Gm37820, Mir6541, ENSMUSG00000114697, Nudt15, Pibf1, Dis3, Klf12, Mycbp2, ENSMUSG00000115548, Farp1, Selenop, Plcxd3, Dnajc21, Adamts12, Mir7212, Rnf19a, Zfp706,
Gm26766, Gm35248, Fzd6, ENSMUSG00000097875, Gm49254, Pkhd1l1, Med30, Gm9920, 9130401M01Rik, Fbxo32, Gm20712, ENSMUSG00000089396, Sharpin, Maf1, Mroh1, Scrt1, Catsperq, Fbxl6, Slc52a2, Cpsf1, Zfp647, Apol9a, Gm22107, Card10, ENSMUSG00000084864,
Pdxp, Gm16575, Pmm1, Cenpm, Gm29019, Tspo, Cerk, Tafa5, Sco2, ENSMUSG00000116190, Senp1, ENSMUSG00000097150, Prph, ENSMUSG00000090500, Gm18890, Higd1c, Gm49492, Gm24128, Pcbp2, Atp5mc2, Bfar, Pphln1-ps1, Prkdc, Mcm4, Dnm1l,
Dgcr2, Gm20518, Zdhhc8, Mir7680, Rtp4, ENSMUSG00000084444, Acap2, Pak2, Stxbp5l, Lrrc58, B4galt4, Cfap44, Abhd10, Nfkbiz, Nxpe3, Cggbp1, Robo1, App, Cfap298, ENSMUSG00000116607, Itsn1, Mrps6, Slc5a3, Gm49711, Lca5l,
Fndc1, T2, Tcte2, Gm49936, Dact2, Gm34510, Smoc2, Psmb1, Tbp, Riok2, Gm53028, Zfp53, Zfp40, Flywch1, Gm16275, Atp6v0c, Abca3, Rnps1, D330041H03Rik, Tbl3, Hagh, Fahd1, Mrps34, Eme2, Capn15,
1700022N22Rik, Rab11fip3, Cuta, Def6, Srpk1, Gm26885, Zfp81, Brd2, Fkbpl, Gm20461, Ehmt2, Lsm2, ENSMUSG00000073415, Vars1, D17H6S53E, Gm20522, Dhx16, Abcf1, Plin4, Ndufa11, AU016765, Ankrd12, Spast, Strn, ENSMUSG00000117548,
Ttc39c, Celf4, Reep5, Fam53c, Arl14epl, Commd10, ENSMUSG00000117588, Spmip10, Malt1, ENSMUSG00000117889, Lipg, 2010010A06Rik, Gm50347, Cdk2ap2, Slc29a2, Cd248, Fosl1, Pola2, Zfta, Lgals12, Ganab, Ahnak, Gm50321, Incenp, Sdhaf2,
Cpsf7, Osbp, Dtx4, Klf9, Glis3, Ric1, A930007I19Rik, Slc16a12, Htr7, Hectd2, ENSMUSG00000087579, Lcor, Mir8091, Gm19179, Scd4, Fbxw4, Wbp1l, Nt5c2, Calhm2, Gsto2, Pdcd4, Fam171a1, Optn, Cacna1b, Tprn,
Anapc2, Ssna1, ENSMUSG00000087612, Camsap1, Sec16a, 0610009E02Rik, Mir126a, Mir126b, Slc2a6, Fam163b, Sardhos, Barhl1, Cercam, Gle1, Mir3089, Tor1b, Eeig1, Zbtb34, ENSMUSG00000081841, Lhx6, Gpr21, Lhx2, Gm13470, ENSMUSG00000086603, Gm37666,
Ubr3, Gpr155, ENSMUSG00000087176, Gm13708, Hoxd3, ENSMUSG00000082152, Prkra, Sestd1, Zfp385b, Fam171b, Mtch2, Celf1, Nat10, Cstf3, Prrg4, Gm13912, Katnbl1, Actc1dt, Pak6, Oip5os1, Ltk, Shf, Spata5l1, Cep152, Hdc,
Astl, Cenpb, Ap5s1, Slc23a2, Gm14051, Btbd3, Ralgapa2, Psmf1, Slc52a3, Dnmt3b, ENSMUSG00000079000, Bpifa3, Snta1, Ahcy, ENSMUSG00000109877, Ggt7, Nfs1, Romo1, Dhx35, Fitm2, ENSMUSG00000053353, Stk4, Zfp663, Prex1, Arfgef2,
Gcnt7, Ctsz, Cdh4, Gm17180, Cables2, Mrgbp, Tpd52, ENSMUSG00000082766, Cldn11, Usp13, Dnajc19, Spry1, Gm42922, Serp1, Eif2a, ENSMUSG00000103502, Gm37279, Strit1, Tiparp, 4931440P22Rik, Snord73b, Lrba, Crabp2, Smg5, Gm37584,
Zbtb7b, Gm15417, S100a3, S100a4, Gm43401, Gm15265, ENSMUSG00000085956, Pias3, Notch2, Igsf3, Atp1a1, Gm43135, Casq2, Dennd2c, Sypl2, ENSMUSG00000105961, Cfap276, Elapor1, Tmem167b, Aknad1, Slc72a1, Snx7, Pde5a, Fam241a, ENSMUSG00000106095,
Cyp2u1, ENSMUSG00000097761, Npnt, Cisd2, Lamtor3, Gm43689, Gm43723, Clca4b, Ccn1, ENSMUSG00000097183, Prkacb, Ak5, Lrrc7, Rab2a, Gdf6, Cfap418, Ripk2, Parail, Ggh, Epha7, Cnr1, Nfx1, Fam219a, Dnai1, Unc13b,
Cimip2b, Gm12411, ENSMUSG00000098999, ENSMUSG00000085654, ENSMUSG00000092345, ENSMUSG00000086139, ENSMUSG00000086293, Ccdc171, Rraga, Hook1, 9530080O11Rik, Prkaa2, Podn, Foxd2, Foxd2os, Atpaf1, Zswim5, Foxo6, Scmh1, Zfp69, Zc3h12a, Gja4, Zdhhc18, Pafah2, Luzp1,
Ephb2, ENSMUSG00000085833, Fhad1, Tnfrsf1b, Dmtf1, Gm42676, Pclo, Armc10, Fbxl13, Psmc2, Dnajc2, Smarcd3, Gm43141, Rnf32, Slc5a6, Atraid, ENSMUSG00000101678, Gtf3c2, Eif2b4, Snx17, Fam53a, D5Ertd615e, ENSMUSG00000029089, Gm40304, Klf3,
ENSMUSG00000097640, ENSMUSG00000106205, Gm43552, Tec, 1700019F05Rik, Scfd2, ENSMUSG00000089481, Areg, Mir1961, Gm11111, Btbd8, Gm42518, Atp5me, ENSMUSG00000118523, Pcgf3, ENSMUSG00000106191, Kctd10, Ube3b, Ankrd13a, 4930515G01Rik, Gm57857, 2210016L21Rik, Pop5, Atxn2, Pitpnm2,
Zfp664, Gm32585, Asl, Hip1, Mir7035, Serpine1, Trim56, Fam20c, Lfng, Gm43703, Ap5z1, Radil, Ints15, Gm42501, Pon3, Capza2, Asb15, Zfp800, Wdr91, Ssbp1, Nobox, Zfp746, Zfp467, ENSMUSG00000085412, Hoxa3,
Gm28308, Jazf1, Creb5, Crhr2, Nt5c3, Vmn1r4, Ppm1k, Dctn1, Mxd1, Mrps25, Prickle2, Prok2, Gm26748, Edem1, Gm43963, Mbd4, Ift122, Zfp422, Zfp637, Hnrnpf, Bcl2l13, Gm44260, Pex26, Tspan11, Gm44371,
Gm5318, Gm44069, Gm31108, Ergic2, 4732416N19Rik, Sinhcaf, ENSMUSG00000085355, Ppp6r1, Gm44878, Trim28, Gm45510, ENSMUSG00000108807, Klc3, A930016O22Rik, Pafah1b3, Gm29763, ENSMUSG00000087371, Lgals4, Gm10648, Map4k1, Eif3k, Sipa1l3, Zfp30, Pdcd2l, Pold1,
Myh14, Plekha4, Fut1, Tmem143, Syngr4, Spty2d1, Tjp1, Tars3, Gm45213, Rgma, A730056A06Rik, Gm45168, Ticrr, Gm21057, Emsy, Coa4, Cavin3, Gm45667, Ldaf1, ENSMUSG00000109445, Uqcrc2, Xpo6, Mapk3, Tlcd3b, Aldoa,
Prr14, 1700008J07Rik, Armc5, ENSMUSG00000096557, Caly, Ppfia1, Gm44930, Mrgprf, Zfp358, Snapc2, ENSMUSG00000040467, Tfdp1, Gm37844, Vdac3, Ido1, Adam18, Gsr, Cldn23, Trmt9b, Slc7a2, Atp6v1b2, Slc18a1, Zfp964, Gmip, Upf1,
Pgpep1, Lsm4, Ifi30, ENSMUSG00000110575, Kcnn1, ENSMUSG00000020887, Slc27a1, Tmem184c, Gm9725, ENSMUSG00000074228, ENSMUSG00000087685, Gcdh, Mast1, Gm45427, Irx3, Gm28516, Mt3, Cx3cl1, Terb1, Agrp, Gm5914, Nutf2, ENSMUSG00000110586, Mir7074, Mtss2,
Mir7078, Cdh13, Rnf166, Ctu2, Taf5l, Cog2, Sprtn, Exoc8, Mir21c, Olfm2, Gm53025, Tmed1, Smarca4, Dock6, Gm48652, Eepd1, Gm47716, Nfrkb, Ei24, Tbrg1, Mir100, Gm48742, ENSMUSG00000111726, Sc5d, Tbcel,
Slc37a4, Mpzl3, Gm48840, Apoa5, ENSMUSG00000094893, Il18, Dmxl2, Mir5710, Cimap1c, Gm49334, Coro2b, Map2k5, Spg21, Gm5366, Slc17a5, Col12a1, Tmed3, Rasa2, Gm37260, Poc1a, Abhd14b, Abhd14a, Gmppb, Rhoa, Tcta,
Arih2, Shisa5, Map4, Ccrl2, Mlh1, Epm2aip1, Gm48007, Azi2, Tmem158, B630019K06Rik, Med14, Gm14634, Jade3, Cdk16, Usp11, Akap17b, Mtm1, Flna, Ikbkg, Pdk3, Gspt2, Gm14807, Eda, Hsd17b10, Ubqln2,
Klhl34, Phka2, Zrsr2, Xkr4, Gm16041, Rrs1, Gm29520, Gm38178, Gm36947, Spata31e2, Ankrd39, Cnot11, Gm28151, Gm5975, Nemp2, Gm24251, Hecw2, Hspd1, Hspe1, ENSMUSG00000097573, Cdk15, Cyp20a1, Pard3b, 1700039I01Rik, Gm15826,
Cnppd1, Retreg2, Ap1s3, ENSMUSG00000113880, Spata3, 2810459M11Rik, Eif4e2, ENSMUSG00000098368, Sned1, B230216N24Rik, Dsel, Clasp1, Nckap5, Pfkfb2, Gm29427, AA986860, Pik3c2b, Gm26616, Klhl12, Gm37935, Arl8a, Gpr25, Gm37423, B3galt2, Shcbp1l,
ENSMUSG00000102372, ENSMUSG00000109913, Mettl18, Firrm, Dpt, ENSMUSG00000102363, Ddr2, Nos1ap, Dusp12, Gm26620, Vangl2, Gm31728, Lin9, Gm38293, Ephx1, Dusp10, 1700056E22Rik, Gm23349, Bpnt1, 5033404E19Rik, Lyplal1, Flvcr1, Ppp2r5a, ENSMUSG00000094131, Akap12,
Lrp11, Samd5, Gm20655, Ahi1, Tpd52l1, Gm16364, Slc16a10, Amd1, Wasf1, Cdc40, Cd164, 1700027J07Rik, Septin10, Sowahc, Dnajb12, Sgpl1, Pald1, ENSMUSG00000112378, Stox1, 1700023F02Rik, Egr2, ENSMUSG00000112619, Zfp365, Gm48158, Ggt5,
Ddt, Gstt3, Gm16220, Krtap10-4, Krtap10-35, Plpp2, Cnn2, Mir6911, Eef2, Mterf2, Abtb3, Fbxo7, ENSMUSG00000097692, Syn3, Slc25a3, Usp44, Gm29684, 5730420D15Rik, Gm47669, ENSMUSG00000112544, Gm28592, Ptprr, Cnot2, Gm31593, Cct2,
Rap1b, Gm47480, Gm47009, Ppm1h, Mir8104, 4930503E24Rik, Cnpy2, Rasl10a, Snora9, Snhg15, Pno1, Dnaaf10, Actr2, Gm12037, Peli1, Ccdc85a, Fgf18, Wwc1, C1qtnf2, Rnf145, Canx, Gm12201, ENSMUSG00000093734, Sar1b, Aff4,
Il5, Mir7671, Gm12224, Fnip1, Faxdc2, Trim17, Or2b11, Ncor1, ENSMUSG00000077457, Cdrt4os1, Mfsd6l, Slc25a35, Alox12b, Wscd1, Cluh, Srr, Smg6, Mir22hg, Pitpna, Myo1c, Phf12, Nle1, Aatf, Znhit3, Tbx4,
Utp18, Mbtd1, Nxph3, Igf2bp1, Gm37179, ENSMUSG00000075589, Gm11532, 2410003L11Rik, Lasp1, Ikzf3, Gm14193, Gm14180, Krtap4-21, Gm11566, Gm11561, Gm11553, Coa3, Cntd1, Fmnl1, Cep95, Ddx5, Gm11715, ENSMUSG00000078251, Sumo2, Llgl2,
Hgs, Arl16, Uts2r, Fn3krp, Dnmt3a, Itsn2, Gm3625, Atad2b, Osr1, ENSMUSG00000113669, Gm47713, Polr1f, Ahr, Gm48236, Eapp, Fbxo33, ENSMUSG00000113898, Mnat1, Slc38a6, Gm8075, AI463170, Atp6v1d, Eif2s1, Gm5654, Numb,
ENSMUSG00000113052, Ylpm1, Irf2bpl, Ism2, Gm18631, Gm26839, Gm20604, Gm47650, Ccdc85c, ENSMUSG00000113361, ENSMUSG00000097081, Ppp1r13b, Aspg, Kif26a, Siva1, Pitrm1, Idi1, Gm48574, Rpl10a-ps2, Ryr2, ENSMUSG00000065158, Gm48408, B230303A05Rik, ENSMUSG00000113688, H3c6,
Ripor2, Gmds, ENSMUSG00000113965, 4930447K03Rik, ENSMUSG00000113170, Bloc1s5, Gm47400, Tmem14c, Phactr1, Nol7, Rnf182, ENSMUSG00000113492, Spin1, Nxnl2, Sfxn1, Cltb, Tspan17, Uimc1, Gm25148, Fbp2, Srd5a1, Nsun2, Clptm1l, Tppp, Gm15912,
Hapln1, Ankrd34b, Fam151b, Tent2, Pde8b, Aggf1, F2r, Gm47007, Elovl7, Gm48534, ENSMUSG00000085204, Mir449c, Cdc20b, Gm48860, Kcnk5, Vcl, Gm23502, ENSMUSG00000114352, Cacna2d3, Sfmbt1, Galnt15, Npy4r, Cdhr1, Gm37257, ENSMUSG00000115410,
Rnase1, Gm49076, Supt16, ENSMUSG00000097533, Slc7a7, Lrp10, ENSMUSG00000115767, Ajuba, Carmil3, Tinf2, Gm49067, Ift88, Ptk2b, Cdca2, ENSMUSG00000114446, Sorbs3, Dmtn, Fndc3a, Snora31, Dgkh, Gm4350, Tbc1d4, 4930432J09Rik, Ndfip2, 4930449E01Rik,
Dock9, Ghr, Nadk2, Npr3, Gm5144, Mtmr12, Cdh18, Gm49285, Sema5a, Snhg18, ENSMUSG00000115140, Ankrd46, Pabpc1, Gm41300, Klf10, Gm49097, Eif3h, ENSMUSG00000115200, Derl1, Klhl38, ENSMUSG00000099295, Asap1, ENSMUSG00000116289, Trappc9, Zfp41,
Puf60, Grina, Scx, Kifc2, Foxred2, Rac2, Gm10865, Galr3, St13, Rangap1, Xrcc6, Septin3, Poldip3, Rnu12, Cyb5r3, Ttll12, Nup50, Upk3a, ENSMUSG00000093394, Selenoo, Dennd6b, Alg10, Mir7648, Kif21a, Zcrb1,
Pphln1, 9430014N10Rik, Tmem117, 4833422M21Rik, Pced1b, Gm25999, Gm49499, ENSMUSG00000084304, Gm15835, Ubald1, Smim22, Snx29, Cebpd, Slc7a4, Map6d1, ENSMUSG00000116913, Lpp, Apod, Meltf, Senp5, Bex6, Muc20, Iqcg, Rpl35a, Pla1a,
Cd80, Timmdc1, Gm49634, ENSMUSG00000097896, Zfp654, Hspa13, Chodl, Bach1, Krtap15-1, Gm49708, Gm49709, Eva1c, Ifnar2, ENSMUSG00000068120, Gm26595, ENSMUSG00000058542, Chd1, Rgmb, Gm50433, Amdhd2, Hs3st6, Nme3, ENSMUSG00000117437, Cerox1, Fbxl16,
Rhot2, Ergic1, Gm50328, Hmga1, Gm49774, Nudt3, Gm50017, Wdr4, Gm50103, Gm30571, Wiz, ENSMUSG00000084600, Rps18, Vps52, Nrm, 2310061I04Rik, Gm16279, Gm20508, Gm20478, ENSMUSG00000090556, Nfkbie, Abcc10, Ttbk1, Ubr2, ENSMUSG00000103753,
Rab5a, Fbxl17, Vapa, Alk, Ehd3, Srsf7, Ttc39d, Ston1, Gm19145, Gm6225, Mtpap, ENSMUSG00000063087, Greb1l, Gm50063, Ss18, Cdh2, Sap130, Sft2d3, Hbegf, Rell2, ENSMUSG00000117919, Gm41720, Myoz3, Il17b, Napg,
ENSMUSG00000114210, Cidea, B430212C06Rik, Afg3l2, Spire1, Ldlrad4, Elac1, Mro, Rpl17, Smad7, Ark2c, F830208F22Rik, Unc93b1, Acy3, Tmem134, Pold4, Eif1ad, Banf1, Map3k11, Pcnx3, Gm50315, Fam89b, Ltbp3, Cdca5, Zfpl1,
Kcnk4, Nudt22, Trpt1, Rcor2, Hnrnpul2, Uqcc3, Fads2, Prune2, Cemip2, Pabir1, Dock8, Ermp1, Pank1, A330032B11Rik, Hhex, Gm38345, Mms19, Bloc1s2, Sec31b, Mrpl43, Twnk, Gm24610, Gm26085, Mxi1, Afap1l2,
Gm50185, Gm37356, Arl5b, Nsun6, Gm13377, Gm13357, Hnmt, Ehmt1, Tor4a, Npdc1, Snapc4, Pmpca, Entr1, Vav2, Olfm1, Ddx31, Gtf3c4, Rapgef1, Nup188, Dolk, Golga2, St6galnac6, Slc2a8, Ralgps1, Gapvd1,
Gm13556, Stam2, ENSMUSG00000086129, Wdsub1, Fastkd1, Klhl23, Mettl8, Hat1, Dlx2, Rapgef4, Atf2, ENSMUSG00000089015, Agps, Cwc22, ENSMUSG00000097187, Slc43a1, Ttc17, 2810002D19Rik, Fibin, Ano3, Arhgap11a, ENSMUSG00000093368, Inafm2, Vps39, Frmd5,
Shc4, Ciao1, Tmem127, Dusp2, ENSMUSG00000093203, Atrn, ENSMUSG00000085566, Rassf2, Cds2, Jag1, Tasp1, Gm5535, Sec23b, Apmap, Pdrg1, Kif3b, Trpc4ap, Phf20, Epb41l1, Myl9, Bpi, Snhg17, Ralgapb, Gm14241, Rims4,
Matn4, A530013C23Rik, Ripor3, Gm14236, Pfdn4, Gm16796, Tfap2c, Prelid3b, Sycp2, Ppp1r3d, Fam217b, Mtg2, Osbpl2, B230312C02Rik, Zbtb46, Zfp512b, Samd10, Snx16, Lrrcc1, Ca3, Mecom, Phc3, Ccna2, Gm43820, Gm37170,
Dclk1, Gm10292, B3galnt1, Sfrp2, Tmem154, Gm42812, ENSMUSG00000093390, Efna1, Ltap1, Ubap2l, Gm53012, Gatad2b, Pi4kb, Mir7014, Gm20628, ENSMUSG00000089075, Slc25a24, Gm19391, Olfm3, Vcam1, Dbt, ENSMUSG00000106125, Gm43824, Slc39a8, H2az1,
ENSMUSG00000105676, Metap1, Selenof, Hs2st1, Rps20, Gm24016, Asph, Fsbp, Runx1t1, Otud6b, Gm11837, Rmdn1, Atp6v0d2, Fbxl4, ENSMUSG00000081789, ENSMUSG00000095871, Il11ra1, Ccl27a, Or13c7b, Clta, Exosc3, Trmo, Pakap, Pappa, Dennd4c,
Jak1, Ssbp3, Gpbp1l1, Gm12857, Hivep3, Gm8439, Cited4, Cap1, Eva1b, Ago1, A3galt2, Tmem234, Eif3i, Phactr4, Selenon, Ldlrap1, Asap3, Wnt4, Fam131c, Tmem82, Dnajc16, Fbxo6, Zbtb48, Espn, Gm13174,
Tprg1l, Rer1, Morn1, Ssu72, Gm42675, ENSMUSG00000085352, Nup42, Agbl5, Mir3473e, ENSMUSG00000097271, H2af-ps1, Gm20052, Rab28, Fbxl5, Gm43182, Gm42966, Adgra3, Gm42460, Gm15820, Pcdh7, Gm19060, Igfbp7, Grsf1, G3bp2, Bmp3,
Tmem150c, Zfp644, Gm28039, Pole, Pxmp2, Mir7026, Myo18b, Rnf10, Gcn1, Gm13838, Srrm4, Tmem116, Acad12, Pptc7, Gm42651, Mir7032, Sbno1, ENSMUSG00000099144, Rilpl1, Gm43034, Tmem132b, Mir7228, Mlxipl, Gm43091, Ywhag,
Trip6, Ap4m1, Mcm7, Gpc2, Stag3, Gm43720, Mafk, Gm16122, Ttyh3, Sdk1, Wipi2, Mtif3, Pan3, Mtus2, Ica1, Mdfic, Grm8, Podxl, Akr1b8, Clec2l, Mgam, Ephb6, Ezh2, Gm44109, Cbx3,
Hoxa7, 6430584L05Rik, Rpia, Rpl34-ps1, Rmnd5a, Rnf103, Ggcx, Dnah6, Ctnna2, Gcfc2, Dok1, ENSMUSG00000079511, Ccdc142, Zfp638, Spr, Snrnp27, Aak1, 2610306M01Rik, Rab43, ENSMUSG00000108227, Gm43999, Gm15612, Zxdc, Tmem43, Chchd4,
Suclg2, Eogt, Gm44065, ENSMUSG00000107558, Crbn, Gm16161, Depp1, Rassf4, ENSMUSG00000107434, Cacna1c, Gm44317, Wnk1, ENSMUSG00000089931, 4930417O13Rik, Vwf, Cracr2a, Lockd, Plbd1, H2aj, ENSMUSG00000105415, Arhgdib, Slco1a6, ENSMUSG00000088239, Ipo8, 2610017A05Rik,
Cacng6, 3300002P13Rik, Ndufa3, Leng9, Zfp446, Dhx34, Zc3h4, Mypop, Ccdc97, Sertad1, Spred3, Cox7a1, Sdhaf1, Lgi4, Cebpa, Pop4, Gm28453, Gm2381, Shank1, Emc10, Garin5a, Mybpc2, Dkkl1, Uevld, Svip,
Tubgcp5, ENSMUSG00000109447, Gm44669, Kif7, Sema4b, Iqgap1, ENSMUSG00000085080, Ctxnd1, Fzd4, ENSMUSG00000054061, ENSMUSG00000108532, Usp35, Kctd21, Gm16053, Uvrag, Gm45185, Fchsd2, Gm45548, Tpp1, Gm44773, Sbf2, ENSMUSG00000099803, Rnf141, Gm44652, Tmem219,
Cdipt, Cdiptos, Maz, ENSMUSG00000000486, Gm43580, Gm16764, Nps, Inpp5a, Gm16201, Phrf1, Eps8l2, Brsk2, Krtap5-21, Gm47762, Ctsd, Mir675, ENSMUSG00000099143, Tspan32, R74862, Gm28821, Stxbp2, Cers4, ENSMUSG00000095279, Gm17022, ENSMUSG00000107742,
Dcun1d2, Slc25a15, 1810012K16Rik, Plat, ENSMUSG00000110110, Ash2l, Rnf122, ENSMUSG00000109869, Gm16793, Fgf20, Mir7666, Snx25, Gm15634, Stox2, Klhl2, 1700125H03Rik, Lpl, Zfp868, Zfp866, Atp13a1, Klhl26, Jak3, Slc10a7, Smad1, Inpp4b,
Gm25138, ENSMUSG00000084682, Gng14, Lonp2, Siah1a, ENSMUSG00000074178, Gm2716, Gm6658, Rbl2, Psme3ip1, Rspry1, Adgrg1, Cfap20, Setd6, Cdh11, Hsf4, Cenpt, Nrn1l, Pdf, Ctrb1, Gabarapl2, ENSMUSG00000110592, Maf, Gan, Wfdc1,
Klhl36, Cibar2, Irf8, Zfpm1, Cyba, ENSMUSG00000110523, Gm45893, Trim67, Gm32856, Alkbh8, Gucy1a2, Dnmt1, S1pr2, Atg4d, Gm3028, AW551984, Gm48611, D630033O11Rik, Phldb1, Gm47239, Gm48135, AI593442, Poglut3, Chrna5, Ube2q2,
Pstpip1, Clk3, Islr, Gm15507, Cilp, Gtf2a2, Gm47233, ENSMUSG00000111043, Gm37879, Rab27a, Leo1, Tmod2, LOC118567674, Sh3bgrl2, Rwdd2a, Pgm3, 4933400C23Rik, Gm37195, Armc8, Nck1, Ppp2r3a, 5830418P13Rik, Gm47328, Dusp7, Dcaf1,
Dock3, ENSMUSG00000092963, Rassf1, Tusc2, Klhdc8b, Cspg5, Gm42523, Cmtm6, Stt3b, ENSMUSG00000097240, ENSMUSG00000111816, Tmem42, Gm9856, Gm49323, Akap4, Plp2, Wdr13, Ddx3x, Cask, Klhl13, Ndufa1, Rnf113a1, Atp6ap1, Gm14748, Fam90a1b,
Apoo, Maged1, Yipf6, Gdpd2, Nono, Phka1, Zdhhc15, P2ry10b, Rps6ka3, Prps2, Gm15818, Rdh10, Eloc, D030040B21Rik, Tmem70, Imp4, Vma22, Neurl3, Kansl3, Lipt1, Mir6349, Npas2, Fhl2, Tmeff2, Gm28323,
Stat1, Gm37737, Fam117b, Abi2, Ino80d, Ino80dos, Gm13754, ENSMUSG00000102140, Fzd5, Fn1, Apol7d, Zfp142, Bcs1l, A630095N17Rik, Mir6352, Dner, Gm28342, Gm17090, Hdac4, Ing5, Tsn, Gm29345, Rab3gap1, Thsd7b, Cd55,
ENSMUSG00000085526, Slc60a1, Ptpn7, Gm26642, Gm26781, Camsap2, Zbtb41, Aspm, Gm29282, Ier5, ENSMUSG00000103971, Gm37634, Dnm3, Selp, Xcl1, Gm37856, Gm6345, Fcgr4, Igsf9, Cep170, Sde2, Nvl, ENSMUSG00000094807, Mia3, Gm28172,
ENSMUSG00000095504, Lamb3, Cd46, Mthfd1l, ENSMUSG00000112179, Oprm1, Ust, Heca, Ect2l, Gm18942, Perp, Map7, Pde7b, Slc2a12, Ccn2, Calhm5, Tspyl1, Hs3st5, Slc60a2b, ENSMUSG00000097890, Mfsd4b3-ps, ENSMUSG00000089186, Vgll2, Rpl27a-ps1, Aifm2,
Srgn, Gm26479, Hnrnph3, Pbld2, Gm49454, Bcr, Gm5779, Susd2, Smarcb1, Zfp280b, Krtap10-26, Krtap10-31, Krtap10-24, Aire, Gatd3a, Syde1, ENSMUSG00000112021, Tektl1, Cfd, Kiss1r, R3hdm4, Tmem259, Cbarp, Ndufs7, Ap3d1,
Atcay, ENSMUSG00000090230, AU041133, Prdm4, 1810014B01Rik, Arl1, Gm4925, Ntn4, Fgd6, Vezt, Gm49628, Gm15664, Lin7a, E2f7, Zdhhc17, Gm17849, Nap1l1, Phlda1, Atxn7l3b, ENSMUSG00000097185, Ptprb, Kcnmb4, Kcnmb4os2, Gm37852, Tafa2,
Cdk4, Arhgef25, Stat6, ENSMUSG00000040195, ENSMUSG00000087163, Sfi1, Tbc1d10a, Mtmr3, Aebp1, Gm11978, Ikzf1, ENSMUSG00000077621, Gm24917, Usp34, ENSMUSG00000032985, Erlec1, Chac2, Ranbp17, Gabrb2, Pwwp2a, ENSMUSG00000083017, Trim7, Tbc1d9b, Mrnip, Slc22a4,
Acsl6, Anxa6, Ccdc69, Mfap3, Fam114a2, Gm12249, Larp1, H2ac25, H2bc26, ENSMUSG00000108457, Pld6, 4930412M03Rik, Zswim7, Ttc19, Rnf222, Chd3, Cyb5d1, Naa38, Fxr2, Acadvl, Arrb2, Eno3, Gm12320, Txndc17, 4933427D14Rik,
Gm57849, Smtnl2, Ctns, Shpk, Dph1, Ywhae, Doc2b, Rph3al, Cpd, Ankrd13b, Taok1, Nufip2, Pipox, Rab34, Pigs, Ift20, Tnfaip1, Adap2, Tmem98, Asic2, ENSMUSG00000109297, Taf15, Wfdc21, Dhrs11, 4930502E09Rik,
ENSMUSG00000087779, Ska2, Prr11, Trim37, Gm11491, ENSMUSG00000095969, ENSMUSG00000099291, ENSMUSG00000104856, Supt4a, Vezf1, Dgke, Gm11521, Hoxb5, Socs7, Pcgf2, Psmb3, Arl5c, Cacnb1, Stard3, 1700003D09Rik, Grb7, Msl1, Krtap2-22, Gm14190, Krtap4-20,
Krtap29-1, Klhl10, Nt5c3b, Stat5b, Gm11618, Gm11636, Adam11, Mir6931, Plekhm1, Gm11661, Tanc2, Bptf, Rgs9, Cog1, Cdc42ep4, Gprc5c, Cd300c, Gga3, Mrps7, Tmem94, Gm11730, ENSMUSG00000085434, Usp36, Mir6934, Sgsh,
Slc26a11, Hmga1b, Fasn, Gm11773, Rab40b, Gm11866, Kif3c, Rdh14, Rad51ap2, Slc66a3, Mboat2, 2900060N12Rik, Trappc12, Slc26a4, ENSMUSG00000089043, Stxbp6, Prkd1, Heatr5a, Npas3, Sptssa, Nfkbia, Insm2, Pnn, Klhl28, Togaram1,
Gm47454, Gm47490, Daam1, Wdr89, Mthfd1, Rab15, ENSMUSG00000112150, Plekhh1, Pnma1, Rnf113a2, Gpatch2l, Gstz1, Tmed8, Samd15, Slirp, ENSMUSG00000079036, Adck1, Gm5655, Gm18504, Gm20682, 3300002A11Rik, Efcab11, Gm36756, Ubr7, Gon7,
Gm28051, Ifi27l2a, Bdkrb1, ENSMUSG00000097451, Gm48405, Exoc3l4, Eif5, Adss1, Gpr132, Sp4, Gdi2, Asb13, ENSMUSG00000113259, Larp4b, Trgv7, Stard3nl, Gm42683, ENSMUSG00000082396, H4c6, ENSMUSG00000088030, Aldh5a1, ENSMUSG00000086448, Gm11376, Gm48770, Ofcc1,
Ranbp9, Gm33195, Dtnbp1, Rnf144b, Zfp169, ENSMUSG00000053181, Spata31e1, Gm32834, Syk, Auh, Gm2762, Simc1, Fgfr4, ENSMUSG00000098614, ENSMUSG00000098732, Spock1, Mir874, Naa35, Golm1, Ercc6l2, Slc35d2, Prxl2c, ENSMUSG00000110393, Gm28557, Rsl1,
Gm48593, ENSMUSG00000113796, Trip13, Brd9, Lrrc14b, Gm46430, Gm23127, Gm8185, Nr2f1os, Adgrv1, Zcchc9, ENSMUSG00000090907, AI197445, Mcidas, Ndufs4, Gm47892, Fam107a, Cfap20dc, 4930455B14Rik, Thoc7, Kcnma1, Duxbl1, Appl1, Tkt, Gm49270,
ENSMUSG00000090389, ENSMUSG00000115354, ENSMUSG00000089901, Gmfb, Dlgap5, ENSMUSG00000021846, Gm6498, Mettl3, Trav13-2, Gm43551, Abhd4, Myh7, Dhrs4, Nfatc4, Gjb2, Gm19716, ENSMUSG00000101797, ENSMUSG00000087652, Mir3078, Nuggc, Adam2, ENSMUSG00000114621, Nefm, Tnfrsf10b, Hr,
Nudt18, Gm7004, Gm48997, Rictor, Lmbrd2, Skp2, Il7r, Tars1, ENSMUSG00000097452, Otulin, Stk3, ENSMUSG00000097805, Ebag9, ENSMUSG00000115563, Ndufb9, Tatdn1, Sqle, Trib1, Khdrbs3, Gm22106, Top1mt, Zftraf1, Eif3d, Cdc42ep1, Sh3bp1,
Gm49510, Triobp, Mir6956, Maff, Csnk1e, Kdelr3, Cbx6, Npcd, Tnfrsf13c, Gm20324, Phf21b, Gm49523, Mapk12, Ncaph2, Lmf2, Slc38a4, Col2a1, Fkbp11, 1700120C14Rik, Fmnl3, Gpd1, Cers5, Smagp, Slc4a8, Fignl2,
ENSMUSG00000115983, Mir688, Gm49482, Zfp597, Ppl, Usp7, Gm1600, Tnp2, ENSMUSG00000085732, Mrtfb, Thap7, Gm49785, Ranbp1, Trmt2a, Dgcr8, B3gnt5, Psmd2, Dnajb11, Tbccd1, Gm49736, Tmem39a, Btla, Cep97, Filip1l, Gm25986,
Cadm2, E330011O21Rik, Mis18a, Gm49614, Olig1, Atp5po, ENSMUSG00000087190, ENSMUSG00000097768, Prdm15, Gm16569, Tiam2, Rsph3b, Gm49719, Map3k4, 4732491K20Rik, Ppp2r1a, Gm49761, Cldn9, Cramp1, Clcn7, Sox8, Mrpl28, Gm49741, Rps2-ps9, Taf11,
Gm49874, Gm50249, Brd4, Zfp952, Gm19412, Gm50336, Ppt2, Gm20460, Clic1, ENSMUSG00000093921, Tubb5, ENSMUSG00000092612, Gm29402, Trim26, Polr1has, Polr1h, ENSMUSG00000073394, Gm16172, F630040K05Rik, Polh, Xpo5, Mocs1, Gm20540, Sgo1, Zfp119a,
Zfp119b, Shd, Mpnd, A230051N06Rik, Ptprs, Pspn, Tubb4a, Tmem232, Ndufv2, Ddx11, Epb41l3, Mettl4-ps1, Crim1, ENSMUSG00000117648, Cebpz, Ndufaf7, ENSMUSG00000117394, Pkdcc, Mta3, ENSMUSG00000117431, Jcad, Gm34804, Epc1, Mir1893, Gm28529,
Gjd4, Gm10036, Dsc2, Garem1, Slc39a6, Elp2, ENSMUSG00000088059, Mir1949, Ndufa2, Ik, Pcdhgc4, Hdac3, Prelid2, Ap3s1, Atg12, Gm41724, Ablim3, Prdx1-ps, Mc4r, Cep192, 4930549G23Rik, Mir6356, Me2, Myo5b, Ark2n,
ENSMUSG00000056682, Adnp2, Hsbp1l1, Slc66a2, Nfatc1, 4930592I03Rik, Zfp407, ENSMUSG00000088070, Lrp5, Gm50375, Chka, Aip, Vegfb, Gm54798, Gm18842, Gm50346, Tmem216, Stx3, Zfp91, Lpxn, Gm44505, Gna14, Carnmt1, Fxn, Pip5k1bos,
Gm17800, 1700048O14Rik, Plgrkt, Uhrf2, Ffar4, ENSMUSG00000097740, Avpi1, ENSMUSG00000117728, Crtac1, Gm47938, Gm50194, Sema4g, Tlx1, Npm3, Gm15491, Pprc1, Ina, Tcf7l2, Nrap, Adrb1, Emx2, Emx2os, Eif3a, Nmt2, Ccdc3,
Camk1d, Gm37881, ENSMUSG00000075525, Pdss1, ENSMUSG00000069136, Abca2, Gm13563, Dipk1b, Snhg7os, Coq4, Trub2, ENSMUSG00000039798, Kyat1, Dolpp1, 1700001O22Rik, Ntmt1, Ptges, Prdm12, ENSMUSG00000085224, Eng, Lmx1b, Gm38389, Mapkap1, Mir181a-2, ENSMUSG00000098320,
Gm28639, Rif1, Galnt13, Nr4a2, Marchf7, ENSMUSG00000083018, Gorasp2, Gm26558, Sp3os, Sp3, ENSMUSG00000052371, Mtx2, Frzb, Nup35, Gm22652, Tfpi, Slc43a3, Fnbp4, F2, Mir6999, Cry2, Gm13807, ENSMUSG00000085110, Ehf, Cat,
Emc7, Knl1, Rad51, Dnajc17, Zfyve19, Mapkbp1, Gm52968, Ubr1, Mapda, Lcmt2, Myef2, Ap4e1, Ncaph, Gm14009, Ttl, ENSMUSG00000087151, Vps16, Pced1a, Lzts3, Dnaaf9, Pank2, Gm14052, Shld1, Crls1, Gm14104,
Xrn2, Snph, Rem1, Dusp15, Xkr7, Bpifb5, Necab3, Map1lc3a, 6430550D23Rik, Gm37274, Manbal, Ppp1r16b, Sack1d, Jph2, Gdap1l1, Ccn5, Acot8, Zswim3, Zfp335, Zfp335os, Slc35h1, Ncoa3, Gm11464, Gm14268, Kcnb1,
1110018N20Rik, B4galt5, Slc9a8, Gm52960, Pmepa1, Pmepa1os, Mir6340, Gnas, Slco4a1, Slc17a9, ENSMUSG00000085428, Fndc11, Gm38001, Gm16337, Gm37421, Zfand1, E2f5, Pex5l, Gm11548, Ankrd50, Fat4, ENSMUSG00000105258, Slc7a11, 4930577N17Rik, Foxo1,
Lhfpl6, Gm42901, Tm4sf1, Mbnl1, Plch1, Ccnl1, Gm37305, Shox2, Golim4, Gm37256, Etfdh, 4930579G24Rik, Fhdc1, Arhgef11, ENSMUSG00000093230, Hdgf, Nes, Pmf1, Slc50a1, Rab13, Rps27, ENSMUSG00000105350, ENSMUSG00000105919, ENSMUSG00000105708, Rorc,
Tdrkh, Pogz, Cers2, ENSMUSG00000093424, Bola1, H2ac21, Gm15444, ENSMUSG00000098392, ENSMUSG00000087610, Ankrd35, Pdzk1, Rsbn1, Rhoc, Wnt2b, A630076J17Rik, Gstm7, Atxn7l2, Mybphl, Arhgap29, Gm42970, Gm28543, Sec24b, Erich3, Gm42886, ENSMUSG00000102322,
Penk, ENSMUSG00000085996, Cpne3, Faxc, Bach2os, Casp8ap2, Zfp292, Ube2r2, Gm12405, Vcp, Arhgef39, Reck, Gm12493, Zbtb5, ENSMUSG00000085876, Anp32b, Alg2, Sec61b, Stx17, Erp44, Invs, ENSMUSG00000080850, Mexis, Tmem38b, Tmem245,
Gng10, Ugcg, Megf9, Gm11250, Acer2, Mllt3, Gm12631, Focad, Mysm1, ENSMUSG00000086251, Cyp2j13, Dnajc6, Dio1, Ndc1, Zyg11b, Faah, Nasp, Kdm4a, Heyl, Akirin1, ENSMUSG00000096411, Thrap3, Gjb3, Gm12968, Tmem39b,
Khdrbs1, Sesn2, Gm29942, Extl1, Cela3a, Alpl, Camk2n1, Gm25280, Pla2g5, Klhdc7a, Mir2139, Arhgef10l, Sdhb, Epha2, Clcnkb, Slc25a34, Lrrc38, Gm23405, Mib2, Cyp51, Gm15459, Gm23993, Magi2, 4921504A21Rik, Gm22490,
Kcnh2, Cnpy1, Dnajb6, ENSMUSG00000053121, Kcnk3, Dpysl5, Emilin1, Cad, Yes1, ENSMUSG00000107277, Mxd4, Afap1, C030018K13Rik, Gm43837, Tmem156, Limch1, Gm42732, Lnx1, Spmap2l, Gm34648, Gm34728, Sowahb, ENSMUSG00000106586, Evi5, Slc49a3,
Dgkq, Idua, Chfr, Galnt9, Gm43335, Rab35, 1110006O24Rik, Nos1, Tbx3, Plbd2, Rasal1, Gm15749, Oas1h, Gm43571, Pheta1, ENSMUSG00000104719, Cux2, Vps29, Rad9b, Atp2a2, Kdm2b, Gm43661, ENSMUSG00000082402, Rimbp2, Phkg1
